Heterololigo bleekeri: curated Gene Ontology annotations
Source: UniProt-GOA
Evidence codes: ISS sequence or structural similarity

cytochrome-c oxidase activity (molecular function, GO:0004129)
- COIII (Cytochrome c oxidase subunit 3): enables, ISS

mitochondrial inner membrane (cellular component, GO:0005743)
- COIII: located in, ISS
- MT-CYB (Cytochrome b): located in, ISS
